# negative regulation of delayed rectifier potassium channel activity

Organism: Rattus norvegicus
Source: Gene Ontology annotations
Aspect: biological process
Evidence codes: IDA direct assay; ISS sequence or structural similarity

Any process that stops, prevents or reduces the frequency, rate or extent of delayed rectifier potassium channel activity.

Genes annotated directly (4):
- Ank3 (ankyrin 3): involved in, ISS
- Kcne1 (potassium voltage-gated channel subfamily E regulatory subunit 1): involved in, IDA PMID:19219384
- Kcne2 (potassium voltage-gated channel subfamily E regulatory subunit 2): involved in, IDA PMID:19219384
- Kcne3 (potassium voltage-gated channel subfamily E regulatory subunit 3): involved in, IDA PMID:12954870

Identifier: GO:1902260
Synonyms: down regulation of delayed rectifier potassium channel activity; down-regulation of delayed rectifier potassium channel activity; downregulation of delayed rectifier potassium channel activity
Parent terms: is a regulation of delayed rectifier potassium channel activity; is a negative regulation of voltage-gated potassium channel activity
